GO term: mitochondrial electron transport, succinate to ubiquinone
Species: Saccharomyces cerevisiae S288C
Database: Gene Ontology annotations
Description: The transfer of electrons from succinate to ubiquinone that occurs during oxidative phosphorylation, mediated by the multisubunit enzyme known as complex II.
Identifier: GO:0006121
Synonyms: mitochondrial electron transport, succinate to coenzyme Q; oxidative phosphorylation, succinate to ubiquinone
Parent terms: is a aerobic electron transport chain; part of mitochondrial ATP synthesis coupled electron transport
Aspect: biological process
Evidence codes: IBA biological aspect of ancestor; IDA direct assay; IEA electronic annotation; IGI genetic interaction; IMP mutant phenotype; TAS traceable author statement

Genes annotated directly (9):
- SDH1 (succinate dehydrogenase flavoprotein subunit SDH1): involved in, IDA PMID:2826438; IDA PMID:9929002; IBA
- SDH2 (succinate dehydrogenase iron-sulfur protein subunit SDH2): involved in, IDA PMID:9929002
- SDH3 (succinate dehydrogenase cytochrome b subunit SDH3): involved in, IDA PMID:9929002; IBA
- SDH4 (succinate dehydrogenase membrane anchor subunit SDH4): involved in, IDA PMID:9929002; TAS PMID:9929002; IBA
- SDH5 (succinate dehydrogenase assembly factor SDH5): involved in, IMP PMID:19628817; IBA; IEA
- SDH9 (succinate dehydrogenase SDH9): involved in, IBA
- SHH3 (protein SHH3): involved in, IBA
- SHH4 (protein SHH4): involved in, IGI with SDH4 PMID:25328978; IBA
- YFH1 (ferroxidase): involved in, IMP PMID:15961414

Complexes and other annotated entities (1):
- Mitochondrial respiratory chain complex II: involved in, IDA PMID:9929002
